GO term: non-recombinational interstrand cross-link repair
Species: Nakaseomyces glabratus CBS 138
Database: Gene Ontology annotations
Description: Removal of a DNA interstrand crosslink (a covalent attachment of DNA bases on opposite strands of the DNA) and restoration of the DNA by a mechanism that does not involve homologous DNA recombination.
Identifier: GO:0036299
Synonyms: recombination-independent ICL repair; recombination-independent interstrand cross-link repair
Parent terms: is a interstrand cross-link repair
Aspect: biological process
Evidence codes: IEA electronic annotation

Genes annotated directly (1):
- CAGL0L04290g: acts upstream of or within, IEA
